# GUGGULSTERONE

Organism: Homo sapiens
Source: DGIdb

Targets (8):
- AR (androgen receptor): DTC
- ESR1 (estrogen receptor 1): DTC
- HSPB1 (heat shock protein family B (small) member 1): DTC
- NFE2L2 (NFE2 like bZIP transcription factor 2): DTC
- RORC (RAR related orphan receptor C): DTC
- NR1H4 (nuclear receptor subfamily 1 group H member 4): inhibitor; GuideToPharmacology, TTD
- NR3C1 (nuclear receptor subfamily 3 group C member 1): DTC
- CYP3A4 (cytochrome P450 family 3 subfamily A member 4): DTC
